CES1
Homo sapiens, miEAA, NPInter mature

microRNAs (6):
- hsa-miR-188-3p
- hsa-miR-204-5p
- hsa-miR-211-5p
- hsa-miR-3155a
- hsa-miR-4268
- hsa-miR-484
